Organism: Homo sapiens
Source: DSigDB
Evidence: text mining of abstracts

Genes named with it (23):
- TACR2 (tachykinin receptor 2): PMID 23288425, 20696631, 20465832, 24820090, 24535278, 22615275
- AURKB (aurora kinase B): PMID 20926993, 23413040, 22406652, 22011983, 22101373, 23824675
- CD4 (CD4 molecule): PMID 20306554, 24134962, 25014688, 20222846, 19841590, 23109185
- PHF5A (PHD finger protein 5A): PMID 21765953, 21381981, 22101373, 22456540, 21094281
- CD8A (CD8 subunit alpha): PMID 20711481, 24457115, 22992577, 23392458, 24384589, 23677919
- RALA (RAS like proto-oncogene A): PMID 21559766, 22808029, 24315315, 24080650, 24322385, 22144113
- ABCG2 (ATP binding cassette subfamily G member 2 (JR blood group)): PMID 24872134, 23981805, 24295974, 21393174, 21393174
- CYP2C8 (cytochrome P450 family 2 subfamily C member 8): PMID 22288567, 20169036, 20169036, 20834094, 20834094
- CCR5 (C-C motif chemokine receptor 5): PMID 22479485, 23731330, 23288425, 24859035, 20696631, 21203568
- NUP155 (nucleoporin 155): PMID 22450969, 21694910, 22789986, 21807982, 19901095, 23242340
- NDUFA2 (NADH:ubiquinone oxidoreductase subunit A2): PMID 24506429, 22820612, 23018435, 23922374, 23599363
- HLP (hyperkeratosis lenticularis perstans): PMID 24347095, 20206566, 21980965, 22125049, 23413040, 22123705
- SIGLEC7 (sialic acid binding Ig like lectin 7): PMID 21767569, 22980926, 22664975, 22664975, 23413196, 23413196
- AGRP (agouti related neuropeptide): PMID 24879788, 22013053, 24304606, 22871635, 22820612, 23230246
- PGAP1 (post-GPI attachment to proteins inositol deacylase 1): PMID 23392458, 22210634, 23018435, 23922374, 23599363
- INS (insulin): PMID 24657622, 21209113, 21209113, 21126956, 22739393, 24204757
- GYPE (glycophorin E (MNS blood group)): PMID 21978357, 21978357, 22371894, 20823282, 20852006, 21209233
- CDT1 (chromatin licensing and DNA replication factor 1): PMID 24872134, 24349334, 22450971, 23707228, 23707228, 21078936
- SRY (sex determining region Y): PMID 23183440, 22730929, 23951362, 22180523, 22288567, 23984594
- CYGB (cytoglobin): PMID 21600016, 24982751, 24065329, 20040702, 23824675, 24672249
- PER2 (period circadian regulator 2): PMID 21926632, 20386076, 20852006, 24343893, 23114768
- HSD11B1 (hydroxysteroid 11-beta dehydrogenase 1): PMID 21561631, 21126956, 22916715, 24204757, 22551653, 23017355
- PRDX2 (peroxiredoxin 2): PMID 22590588, 24304606, 21712241, 22211659, 22107456

Compound: Raltegravir
